E2F1 (E2F transcription factor 1) (part 4 of 4)
Homo sapiens, TFLink, small-scale evidence

Targets, continued:
- HERPUD1: chromatin immunoprecipitation assay, inferred by curator [GTRD, ORegAnno, PAZAR, ReMap, TRED]; PMID 29126285, 26578589, 18971253, 27924024, 17202159
- RRM2: chromatin immunoprecipitation assay, inferred by curator [GTRD, ReMap, TRRUST]; PMID 29087512, 29126285, 27924024, 19416980
- ESYT3: chromatin immunoprecipitation assay, inferred by curator [GTRD, ReMap, TRED]; PMID 29126285, 27924024, 17202159
- E2F8 (E2F transcription factor 8): chromatin immunoprecipitation assay, inferred by curator [GTRD, IntAct_via_DoRothEA, ReMap]; PMID 29126285, 18202719, 16179649, 24234451, 27924024
- PWP2: chromatin immunoprecipitation assay, inferred by curator [GTRD, TRED]; PMID 27924024, 17202159
- CYGB: chromatin immunoprecipitation assay, inferred by curator [GTRD, TRED]; PMID 27924024, 17202159
- RAB40C: chromatin immunoprecipitation assay, inferred by curator [GTRD, ORegAnno, PAZAR, ReMap, TRED]; PMID 29126285, 26578589, 18971253, 27924024, 17202159
- SPG21: chromatin immunoprecipitation assay, inferred by curator [GTRD, ReMap, TRED]; PMID 29126285, 27924024, 17202159
- VPS35L: chromatin immunoprecipitation assay, inferred by curator [GTRD, ORegAnno, PAZAR, ReMap, TRED]; PMID 29126285, 26578589, 18971253, 27924024, 17202159
- MPHOSPH10 (M-phase phosphoprotein 10): chromatin immunoprecipitation assay, inferred by curator [GTRD, ReMap, TRED]; PMID 29126285, 27924024, 17202159
- ENPEP: inferred by curator [ORegAnno, PAZAR, TRED]; PMID 17202159, 18971253, 26578589
- CASP7: chromatin immunoprecipitation assay, inferred by curator [GTRD, IntAct_via_DoRothEA, ORegAnno, PAZAR, ReMap, TRRUST]; PMID 19249677, 29126285, 24234451, 12766778, 26578589, 18971253 and 2 more
- RECK: chromatin immunoprecipitation assay, inferred by curator [GTRD, TRED]; PMID 27924024, 17202159
- MMP15: chromatin immunoprecipitation assay, inferred by curator [GTRD, ReMap, TRED]; PMID 29126285, 27924024, 17202159
- TRIT1: chromatin immunoprecipitation assay, inferred by curator [GTRD, ORegAnno, PAZAR, ReMap, TRED]; PMID 29126285, 26578589, 18971253, 27924024, 17202159
- NT5DC3: chromatin immunoprecipitation assay, inferred by curator [GTRD, ReMap, TRED]; PMID 29126285, 27924024, 17202159
- FANCA: chromatin immunoprecipitation assay, inferred by curator [GTRD, ReMap, TRRUST]; PMID 27924024, 29087512, 29126285, 18438432
- TMEM105: chromatin immunoprecipitation assay, inferred by curator [GTRD, TRED]; PMID 27924024, 17202159
- TERT (telomerase reverse transcriptase): chromatin immunoprecipitation assay, inferred by curator [GTRD, ORegAnno, PAZAR, TFactS_via_DoRothea, TRRUST]; PMID 21411498, 26578589, 11433024, 22761861, 18971253, 29087512 and 3 more
- MMP14: chromatin immunoprecipitation assay, inferred by curator [GTRD, ReMap, TRED]; PMID 29126285, 27924024, 17202159
- DYNC2H1: chromatin immunoprecipitation assay, inferred by curator [GTRD, ReMap, TRED]; PMID 29126285, 27924024, 17202159
- GALC: chromatin immunoprecipitation assay, inferred by curator [GTRD, ORegAnno, PAZAR, TRED]; PMID 17202159, 18971253, 27924024, 26578589
- PTGER2: chromatin immunoprecipitation assay, inferred by curator [GTRD, ReMap, TRED]; PMID 29126285, 27924024, 17202159
- NPPA: inferred by curator [TRED]; PMID 17202159
- SIVA1: chromatin immunoprecipitation assay, inferred by curator [GTRD, ReMap, TRRUST]; PMID 15105421, 29087512, 29126285, 27924024
- CCNA2: chromatin immunoprecipitation assay, inferred by curator [GTRD, IntAct_via_DoRothEA, ReMap, TFactS_via_DoRothea]; PMID 19249677, 29126285, 16179649, 14681231, 24234451, 22761861 and 2 more
- FGG: inferred by curator [TRED]; PMID 17202159
- GABARAPL1: chromatin immunoprecipitation assay, inferred by curator [GTRD, ReMap, TFactS_via_DoRothea]; PMID 22761861, 29126285, 27924024, 19657746
- CTDSPL2: chromatin immunoprecipitation assay, inferred by curator [GTRD, ReMap, TRED]; PMID 29126285, 27924024, 17202159
- TIGD3: chromatin immunoprecipitation assay, inferred by curator [GTRD, ReMap, TRED]; PMID 29126285, 27924024, 17202159
- DDIT4: chromatin immunoprecipitation assay, inferred by curator [GTRD, ORegAnno, PAZAR, ReMap, TRED]; PMID 29126285, 26578589, 18971253, 27924024, 17202159
- SLC6A19: chromatin immunoprecipitation assay, inferred by curator [GTRD, ORegAnno, PAZAR, TRED]; PMID 17202159, 18971253, 27924024, 26578589
- HMGB1: chromatin immunoprecipitation assay, inferred by curator [GTRD, ReMap, TRED]; PMID 29126285, 27924024, 17202159
- BMI1: chromatin immunoprecipitation assay, inferred by curator [GTRD, ReMap, TFactS_via_DoRothea, TRRUST]; PMID 17360938, 29126285, 16582100, 22761861, 27924024, 29087512
- ZMYM2: chromatin immunoprecipitation assay, inferred by curator [GTRD, ORegAnno, PAZAR, ReMap, TRED]; PMID 29126285, 26578589, 18971253, 27924024, 17202159
- RPA3: chromatin immunoprecipitation assay, inferred by curator [GTRD, TRED]; PMID 27924024, 17202159
- ADD3: chromatin immunoprecipitation assay, inferred by curator [GTRD, TRED]; PMID 27924024, 17202159
- ZNF785: chromatin immunoprecipitation assay, inferred by curator [GTRD, ReMap, TRED]; PMID 29126285, 27924024, 17202159
- RFC2: chromatin immunoprecipitation assay, inferred by curator [GTRD, ORegAnno, PAZAR, ReMap, TRED]; PMID 29126285, 26578589, 18971253, 27924024, 17202159
- PRDM1: chromatin immunoprecipitation assay, inferred by curator [GTRD, ORegAnno, PAZAR, ReMap, TRED]; PMID 29126285, 26578589, 18971253, 27924024, 17202159
- TRERF1 (transcriptional regulating factor 1): chromatin immunoprecipitation assay, inferred by curator [GTRD, ORegAnno, PAZAR, ReMap, TRED]; PMID 29126285, 26578589, 18971253, 27924024, 17202159
- DPF2: chromatin immunoprecipitation assay, inferred by curator [GTRD, ORegAnno, PAZAR, ReMap, TRED]; PMID 29126285, 26578589, 18971253, 27924024, 17202159
- HTR1F: inferred by curator [TRED]; PMID 17202159
- CD6: chromatin immunoprecipitation assay, inferred by curator [GTRD, TRED]; PMID 27924024, 17202159
- AXIN2: chromatin immunoprecipitation assay, inferred by curator [GTRD, ORegAnno, PAZAR, ReMap, TFactS_via_DoRothea]; PMID 15766563, 29126285, 26578589, 22761861, 18971253, 27924024
- H2AC20: chromatin immunoprecipitation assay, inferred by curator [GTRD, ReMap, TRED]; PMID 29126285, 27924024, 17202159
- CPT1A: chromatin immunoprecipitation assay, inferred by curator [GTRD, ReMap, TRED]; PMID 29126285, 27924024, 17202159
- OAS2: inferred by curator [TRED]; PMID 17202159
- PPAT: chromatin immunoprecipitation assay, inferred by curator [GTRD, ReMap, TRED]; PMID 29126285, 27924024, 17202159
- GABARAPL2: chromatin immunoprecipitation assay, inferred by curator [GTRD, TFactS_via_DoRothea]; PMID 22761861, 27924024, 19657746
- DNMT1: chromatin immunoprecipitation assay, inferred by curator [GTRD, ORegAnno, PAZAR, ReMap, TFactS_via_DoRothea, TRRUST]; PMID 17575144, 15867357, 29126285, 26578589, 22761861, 18971253 and 3 more
- LBR: chromatin immunoprecipitation assay, inferred by curator [GTRD, ReMap, TRED]; PMID 29126285, 27924024, 17202159
- MLH1 (mutL homolog 1): chromatin immunoprecipitation assay, inferred by curator [GTRD, ReMap, TRED]; PMID 29126285, 27924024, 17202159
- TLR3: inferred by curator [TRRUST]; PMID 29087512, 22310660
- MAGEF1: chromatin immunoprecipitation assay, inferred by curator [GTRD, ReMap, TRED]; PMID 29126285, 27924024, 17202159
- DOK1: chromatin immunoprecipitation assay, inferred by curator [GTRD, ReMap, TRRUST]; PMID 23028047, 29087512, 29126285, 27924024
- MYB (MYB proto-oncogene, transcription factor): chromatin immunoprecipitation assay, inferred by curator [GTRD, ORegAnno, PAZAR, ReMap, TFactS_via_DoRothea, TRED, TRRUST]; PMID 16299810, 7929342, 29126285, 26578589, 22761861, 8137237 and 4 more
- CDKN2A (cyclin dependent kinase inhibitor 2A): chromatin immunoprecipitation assay, inferred by curator [GTRD, ORegAnno, PAZAR, ReMap, TFactS_via_DoRothea, TRED, TRRUST]; PMID 19641316, 29126285, 12766778, 11062467, 22621932, 26578589 and 9 more
- C1S: chromatin immunoprecipitation assay, inferred by curator [GTRD, ReMap, TRED]; PMID 29126285, 27924024, 17202159
- CALM1: chromatin immunoprecipitation assay, inferred by curator [GTRD, ORegAnno, PAZAR, ReMap, TRED]; PMID 29126285, 26578589, 18971253, 27924024, 17202159
- SLC15A1: inferred by curator [TRED]; PMID 17202159
- PPP2R2D: chromatin immunoprecipitation assay, inferred by curator [GTRD, ORegAnno, PAZAR, ReMap, TRED]; PMID 29126285, 26578589, 18971253, 27924024, 17202159
- YBX3: chromatin immunoprecipitation assay, inferred by curator [FANTOM4_via_DoRothEA, GTRD, ReMap, TFactS_via_DoRothea]; PMID 29126285, 15313206, 20211142, 22761861, 27924024
- PIK3R5: chromatin immunoprecipitation assay, inferred by curator [GTRD, ORegAnno, PAZAR, TRED]; PMID 17202159, 18971253, 27924024, 26578589
- ACTR2: chromatin immunoprecipitation assay, inferred by curator [GTRD, ORegAnno, PAZAR, ReMap, TRED]; PMID 29126285, 26578589, 18971253, 27924024, 17202159
- RBM38: chromatin immunoprecipitation assay, inferred by curator [GTRD, ORegAnno, PAZAR, ReMap, TRRUST]; PMID 22798430, 29126285, 26578589, 18971253, 27924024, 29087512
- CCNB1: chromatin immunoprecipitation assay, inferred by curator [GTRD, ReMap, TRRUST]; PMID 27924024, 29087512, 29126285, 22508987
- ASF1B: chromatin immunoprecipitation assay, inferred by curator [GTRD, HTRI, ReMap, TFactS_via_DoRothea, TRRUST]; PMID 29126285, 22761861, 29087512, 27924024, 17328667, 22900683
- ACSM5: inferred by curator [TRED]; PMID 17202159
- ANKRD27: chromatin immunoprecipitation assay, inferred by curator [GTRD, ReMap, TRED]; PMID 29126285, 27924024, 17202159
- IKZF1: chromatin immunoprecipitation assay, inferred by curator [GTRD, TRED]; PMID 27924024, 17202159
- H2AC11;H2AC13;H2AC15;H2AC16;H2AC17: chromatin immunoprecipitation assay, inferred by curator [GTRD, ORegAnno, PAZAR, ReMap, TFactS_via_DoRothea]; PMID 8628255, 29126285, 26578589, 22761861, 18971253, 27924024
- CDKN2C: chromatin immunoprecipitation assay, inferred by curator [GTRD, IntAct_via_DoRothEA, ReMap, TFactS_via_DoRothea, TRED]; PMID 29126285, 24234451, 12077144, 22761861, 18394558, 27924024 and 1 more
- THBS1: chromatin immunoprecipitation assay, inferred by curator [GTRD, ORegAnno, PAZAR, ReMap, TFactS_via_DoRothea, TRRUST]; PMID 29126285, 26578589, 20976175, 22761861, 18971253, 27924024 and 1 more
- GCLM: chromatin immunoprecipitation assay, inferred by curator [GTRD, ReMap, TRED]; PMID 29126285, 27924024, 17202159
- CDCA3: chromatin immunoprecipitation assay, inferred by curator [GTRD, ReMap, TRED]; PMID 29126285, 27924024, 17202159
- ECT2: chromatin immunoprecipitation assay, inferred by curator [GTRD, HTRI, ReMap, TFactS_via_DoRothea, TRRUST]; PMID 29126285, 21886810, 22761861, 27924024, 29087512, 19015243 and 1 more
- GLIPR2: chromatin immunoprecipitation assay, inferred by curator [GTRD, ReMap, TRED]; PMID 29126285, 27924024, 17202159
- BIN1: chromatin immunoprecipitation assay, inferred by curator [GTRD, ORegAnno, PAZAR, ReMap, TFactS_via_DoRothea]; PMID 19629135, 29126285, 26578589, 22761861, 18971253, 27924024
- GINS3: chromatin immunoprecipitation assay, inferred by curator [GTRD, ReMap, TRED, TRRUST]; PMID 17127213, 29126285, 27924024, 17202159, 29087512
- RDH16: inferred by curator [TRED]; PMID 17202159
- ID3: chromatin immunoprecipitation assay, inferred by curator [GTRD, ReMap, TRED]; PMID 29126285, 27924024, 17202159
- USP1: chromatin immunoprecipitation assay, inferred by curator [GTRD, ReMap, TRED]; PMID 29126285, 27924024, 17202159
- GAREM1: chromatin immunoprecipitation assay, inferred by curator [GTRD, ReMap, TRED]; PMID 29126285, 27924024, 17202159
- MYBL2: chromatin immunoprecipitation assay, inferred by curator [FANTOM4_via_DoRothEA, GTRD, ReMap, TRRUST]; PMID 16299810, 29126285, 9711036, 20211142, 27924024, 14618416 and 1 more
- NUFIP2: chromatin immunoprecipitation assay, inferred by curator [GTRD, ReMap, TRED]; PMID 29126285, 27924024, 17202159
- POLA2: chromatin immunoprecipitation assay, inferred by curator [GTRD, ORegAnno, PAZAR, ReMap, TRED]; PMID 29126285, 26578589, 18971253, 27924024, 17202159
- B9D1: chromatin immunoprecipitation assay, inferred by curator [GTRD, ReMap, TRED]; PMID 29126285, 27924024, 17202159
- BBC3: chromatin immunoprecipitation assay, inferred by curator [GTRD, TFactS_via_DoRothea, TRRUST]; PMID 22761861, 29087512, 17263886, 27924024
- OPRM1: chromatin immunoprecipitation assay, inferred by curator [GTRD, TFactS_via_DoRothea]; PMID 22761861, 19765550, 27924024
- KCNK10: chromatin immunoprecipitation assay, inferred by curator [GTRD, ORegAnno, PAZAR, TRED]; PMID 17202159, 18971253, 27924024, 26578589
- CYYR1: inferred by curator [TRED]; PMID 17202159
- HAT1: chromatin immunoprecipitation assay, inferred by curator [GTRD, ORegAnno, PAZAR, ReMap, TRED]; PMID 29126285, 26578589, 18971253, 27924024, 17202159
- THOC5: chromatin immunoprecipitation assay, inferred by curator [GTRD, ORegAnno, PAZAR, TRED]; PMID 17202159, 18971253, 27924024, 26578589
- EIF3J: chromatin immunoprecipitation assay, inferred by curator [GTRD, ReMap, TRED]; PMID 29126285, 27924024, 17202159
- NDUFV1: chromatin immunoprecipitation assay, inferred by curator [GTRD, ReMap, TRED]; PMID 29126285, 27924024, 17202159
- ZEB1: chromatin immunoprecipitation assay, inferred by curator [GTRD, ORegAnno, PAZAR, ReMap, TFactS_via_DoRothea]; PMID 29126285, 26578589, 22761861, 18971253, 27924024, 17655524
- KRT31: inferred by curator [TRED]; PMID 17202159
- SERF2: chromatin immunoprecipitation assay, inferred by curator [GTRD, ReMap, TRED]; PMID 29126285, 27924024, 17202159
- TYMS: chromatin immunoprecipitation assay, inferred by curator [GTRD, ReMap, TRRUST]; PMID 29126285, 9748140, 14679120, 27924024, 10914714, 14618416 and 1 more
- SOCS2: chromatin immunoprecipitation assay, inferred by curator [GTRD, ORegAnno, PAZAR, TRED]; PMID 17202159, 18971253, 27924024, 26578589
- GGT5: inferred by curator [TRED]; PMID 17202159
- CETP: inferred by curator [TRED]; PMID 17202159
- ZNF268: chromatin immunoprecipitation assay, inferred by curator [GTRD, ReMap, TRED]; PMID 29126285, 27924024, 17202159
- POU2AF1: chromatin immunoprecipitation assay, inferred by curator [GTRD, ORegAnno, PAZAR, TRED]; PMID 17202159, 18971253, 27924024, 26578589
- USPL1: chromatin immunoprecipitation assay, inferred by curator [GTRD, ReMap, TRED]; PMID 29126285, 27924024, 17202159
- PLK1: chromatin immunoprecipitation assay, inferred by curator [GTRD, TFactS_via_DoRothea, TRRUST]; PMID 18439978, 22761861, 27924024, 24076372, 29087512
- IER3: chromatin immunoprecipitation assay, inferred by curator [GTRD, ORegAnno, PAZAR, ReMap, TRED]; PMID 29126285, 26578589, 18971253, 27924024, 17202159
- KRT82: inferred by curator [TRED]; PMID 17202159
- PPARG: chromatin immunoprecipitation assay, inferred by curator [GTRD, ORegAnno, PAZAR, ReMap, TFactS_via_DoRothea, TRRUST]; PMID 29126285, 26578589, 20971808, 12110166, 18971253, 27924024 and 2 more
- SULT1A2: inferred by curator [TRED]; PMID 17202159
- FAIM: chromatin immunoprecipitation assay, inferred by curator [GTRD, ReMap, TRED]; PMID 29126285, 27924024, 17202159
- SGSH: chromatin immunoprecipitation assay, inferred by curator [GTRD, TRED]; PMID 27924024, 17202159
- PA2G4: chromatin immunoprecipitation assay, inferred by curator [GTRD, ReMap, TFactS_via_DoRothea]; PMID 21085677, 22761861, 29126285, 27924024
- FAM184A: chromatin immunoprecipitation assay, inferred by curator [GTRD, ORegAnno, PAZAR, TRED]; PMID 17202159, 18971253, 27924024, 26578589
- RNF128: chromatin immunoprecipitation assay, inferred by curator [GTRD, ORegAnno, PAZAR, TRED]; PMID 17202159, 18971253, 27924024, 26578589
- SLC13A5: chromatin immunoprecipitation assay, inferred by curator [GTRD, TRED]; PMID 27924024, 17202159
- MPST: chromatin immunoprecipitation assay, inferred by curator [GTRD, ORegAnno, PAZAR, ReMap, TRED]; PMID 29126285, 26578589, 18971253, 27924024, 17202159
- MAP3K5 (mitogen-activated protein kinase kinase kinase 5): chromatin immunoprecipitation assay, electrophoretic mobility shift assay, inferred by curator [GTRD, HTRI, ORegAnno, PAZAR, ReMap, TFactS_via_DoRothea, TRRUST]; PMID 29126285, 16476732, 26578589, 16512785, 22761861, 18971253 and 5 more
- ULK1: chromatin immunoprecipitation assay, inferred by curator [GTRD, ReMap, TFactS_via_DoRothea, TRRUST]; PMID 29126285, 18408756, 22761861, 27924024, 29087512
- KLHL29: chromatin immunoprecipitation assay, inferred by curator [GTRD, ReMap, TRED]; PMID 29126285, 27924024, 17202159
- SRSF8: chromatin immunoprecipitation assay, inferred by curator [GTRD, ReMap, TRED]; PMID 29126285, 27924024, 17202159
- TSNARE1 (t-SNARE domain containing 1): chromatin immunoprecipitation assay, inferred by curator [GTRD, ORegAnno, PAZAR, ReMap, TRED]; PMID 29126285, 26578589, 18971253, 27924024, 17202159
- TXNL1 (thioredoxin like 1): chromatin immunoprecipitation assay, inferred by curator [GTRD, ReMap, TRED]; PMID 29126285, 27924024, 17202159
- DTX1: chromatin immunoprecipitation assay, inferred by curator [GTRD, TRED]; PMID 27924024, 17202159
- ADAMTS1: chromatin immunoprecipitation assay, inferred by curator [GTRD, ReMap, TRED]; PMID 29126285, 27924024, 17202159
- CCT8: chromatin immunoprecipitation assay, inferred by curator [GTRD, ReMap, TRED]; PMID 29126285, 27924024, 17202159
- BEND7 (BEN domain containing 7): chromatin immunoprecipitation assay, inferred by curator [GTRD, TRED]; PMID 27924024, 17202159
- PTPRC: chromatin immunoprecipitation assay, inferred by curator [GTRD, TRED]; PMID 27924024, 17202159
- PPP1R3E: chromatin immunoprecipitation assay, inferred by curator [GTRD, ReMap, TRED]; PMID 29126285, 27924024, 17202159
- PUS3: chromatin immunoprecipitation assay, inferred by curator [GTRD, ReMap, TRED]; PMID 29126285, 27924024, 17202159
- ARHGEF17: chromatin immunoprecipitation assay, inferred by curator [GTRD, ORegAnno, PAZAR, ReMap, TRED]; PMID 29126285, 26578589, 18971253, 27924024, 17202159
- MCM6: chromatin immunoprecipitation assay, inferred by curator [GTRD, ReMap, TFactS_via_DoRothea]; PMID 29126285, 22761861, 10327050, 27924024
- MIPEP: chromatin immunoprecipitation assay, inferred by curator [GTRD, ORegAnno, PAZAR, ReMap, TRED]; PMID 29126285, 26578589, 18971253, 27924024, 17202159
- CDC6 (cell division cycle 6): chromatin immunoprecipitation assay, inferred by curator [GTRD, ReMap, TFactS_via_DoRothea, TRRUST]; PMID 11799067, 18541154, 29126285, 22761861, 27924024, 29087512
- AMDHD1: chromatin immunoprecipitation assay, inferred by curator [GTRD, ReMap, TRED]; PMID 29126285, 27924024, 17202159
- PTPN5: chromatin immunoprecipitation assay, inferred by curator [GTRD, TRED]; PMID 27924024, 17202159
- FBXO5: chromatin immunoprecipitation assay, inferred by curator [GTRD, ReMap, TFactS_via_DoRothea]; PMID 22761861, 18439978, 29126285, 27924024
- TPRKB: chromatin immunoprecipitation assay, inferred by curator [GTRD, ReMap, TRED]; PMID 29126285, 27924024, 17202159
- WRAP73: chromatin immunoprecipitation assay, inferred by curator [GTRD, ORegAnno, PAZAR, ReMap, TRED]; PMID 29126285, 26578589, 18971253, 27924024, 17202159
- COX6A2: inferred by curator [TRED]; PMID 17202159
- ZNF165: chromatin immunoprecipitation assay, inferred by curator [GTRD, ReMap, TRED]; PMID 29126285, 27924024, 17202159
- CX3CL1: inferred by curator [TRED]; PMID 17202159
- DRAM1: chromatin immunoprecipitation assay, inferred by curator [GTRD, ReMap, TFactS_via_DoRothea, TRRUST]; PMID 29126285, 18408756, 22761861, 27924024, 29087512
- CLIP1: chromatin immunoprecipitation assay, inferred by curator [GTRD, ReMap, TRED]; PMID 29126285, 27924024, 17202159
- HIVEP1: chromatin immunoprecipitation assay, inferred by curator [GTRD, ORegAnno, PAZAR, ReMap, TRED]; PMID 29126285, 26578589, 18971253, 27924024, 17202159
- RPL10A: chromatin immunoprecipitation assay, inferred by curator [GTRD, ReMap, TRED]; PMID 29126285, 27924024, 17202159
- TOR1B: chromatin immunoprecipitation assay, inferred by curator [GTRD, ORegAnno, PAZAR, ReMap, TRED]; PMID 29126285, 26578589, 18971253, 27924024, 17202159
- XAGE5: inferred by curator [TRED]; PMID 17202159
- WWOX: chromatin immunoprecipitation assay, inferred by curator [GTRD, ORegAnno, PAZAR, ReMap, TRRUST]; PMID 29126285, 26578589, 18971253, 27924024, 29087512, 15044096
- OLFML1: inferred by curator [TRED]; PMID 17202159
- LRBA: chromatin immunoprecipitation assay, inferred by curator [GTRD, ReMap, TRRUST]; PMID 29087512, 29126285, 27924024, 15064745
- SUZ12: chromatin immunoprecipitation assay, inferred by curator [GTRD, ReMap, TRED]; PMID 29126285, 27924024, 17202159
- FOXO1: chromatin immunoprecipitation assay, inferred by curator [GTRD, ReMap, TFactS_via_DoRothea]; PMID 22761861, 17482685, 29126285, 27924024
- MCL1: chromatin immunoprecipitation assay, inferred by curator [GTRD, ReMap, TRRUST]; PMID 29126285, 29087512, 11705881, 27924024
- L3HYPDH: chromatin immunoprecipitation assay, inferred by curator [GTRD, ReMap, TRED]; PMID 29126285, 27924024, 17202159
- NEK2: chromatin immunoprecipitation assay, inferred by curator [GTRD, ReMap, TRED]; PMID 29126285, 27924024, 17202159
- ERCC1: chromatin immunoprecipitation assay, inferred by curator [GTRD, ORegAnno, PAZAR, ReMap, TRRUST]; PMID 29126285, 22159227, 26578589, 18971253, 27924024, 29087512
- SLC7A9: inferred by curator [TRED]; PMID 17202159
- NIPSNAP1: chromatin immunoprecipitation assay, inferred by curator [GTRD, ReMap, TRED]; PMID 29126285, 27924024, 17202159
- H2AC4;H2AC8: chromatin immunoprecipitation assay, inferred by curator [GTRD, ReMap, TRED]; PMID 29126285, 27924024, 17202159
- CDKN1A: chromatin immunoprecipitation assay, inferred by curator [GTRD, TFactS_via_DoRothea, TRRUST]; PMID 10030670, 22761861, 27924024, 29087512, 16923815
- TRPM2: chromatin immunoprecipitation assay, inferred by curator [GTRD, ORegAnno, PAZAR, TRED]; PMID 17202159, 18971253, 27924024, 26578589
- CTNNBIP1: chromatin immunoprecipitation assay, inferred by curator [GTRD, ORegAnno, PAZAR, ReMap, TFactS_via_DoRothea, TRRUST]; PMID 29126285, 26578589, 22761861, 18971253, 27924024, 29087512 and 1 more
- CDT1: chromatin immunoprecipitation assay, inferred by curator [GTRD, ReMap, TFactS_via_DoRothea]; PMID 22761861, 29126285, 27924024, 14990995
- KRT6A (keratin 6A): inferred by curator [TRED]; PMID 17202159
- MAPK1: chromatin immunoprecipitation assay, inferred by curator [GTRD, ORegAnno, PAZAR, ReMap, TFactS_via_DoRothea]; PMID 18396012, 29126285, 26578589, 22761861, 18971253, 27924024
- ADGRE1: inferred by curator [TRED]; PMID 17202159
- PBX4 (PBX homeobox 4): chromatin immunoprecipitation assay, inferred by curator [GTRD, ReMap, TRED]; PMID 29126285, 27924024, 17202159
- RASSF8 (Ras association domain family member 8): chromatin immunoprecipitation assay, inferred by curator [GTRD, ORegAnno, PAZAR, ReMap, TRED]; PMID 29126285, 26578589, 18971253, 27924024, 17202159
- STK4: chromatin immunoprecipitation assay, inferred by curator [GTRD, ReMap, TRED]; PMID 29126285, 27924024, 17202159
- AMPD3: chromatin immunoprecipitation assay, inferred by curator [GTRD, ORegAnno, PAZAR, ReMap, TRED]; PMID 29126285, 26578589, 18971253, 27924024, 17202159
- PEG3 (paternally expressed 3): chromatin immunoprecipitation assay, inferred by curator [GTRD, ORegAnno, PAZAR, TRED]; PMID 17202159, 18971253, 27924024, 26578589
- IQCK: chromatin immunoprecipitation assay, inferred by curator [GTRD, ORegAnno, PAZAR, TRED]; PMID 17202159, 18971253, 27924024, 26578589
- NOL3: chromatin immunoprecipitation assay, inferred by curator [GTRD, TRED]; PMID 27924024, 17202159
- TAS1R2: inferred by curator [TRED]; PMID 17202159
- AK3: chromatin immunoprecipitation assay, inferred by curator [GTRD, ORegAnno, PAZAR, ReMap, TRED]; PMID 29126285, 26578589, 18971253, 27924024, 17202159
- ARHGAP20: chromatin immunoprecipitation assay, inferred by curator [GTRD, TRED]; PMID 27924024, 17202159
- BRD2: chromatin immunoprecipitation assay, inferred by curator [GTRD, ORegAnno, PAZAR, ReMap, TRED]; PMID 29126285, 26578589, 18971253, 27924024, 17202159
- LOXL1: chromatin immunoprecipitation assay, inferred by curator [GTRD, TRED]; PMID 27924024, 17202159
- ARPC5L: chromatin immunoprecipitation assay, inferred by curator [GTRD, ReMap, TRED]; PMID 29126285, 27924024, 17202159
- C4orf36 (chromosome 4 open reading frame 36): chromatin immunoprecipitation assay, inferred by curator [GTRD, ReMap, TRED]; PMID 29126285, 27924024, 17202159
- THOC6 (THO complex subunit 6): chromatin immunoprecipitation assay, inferred by curator [GTRD, ReMap, TRED]; PMID 29126285, 27924024, 17202159
- GDI2: chromatin immunoprecipitation assay, inferred by curator [GTRD, TRED]; PMID 27924024, 17202159
- MFSD6L: chromatin immunoprecipitation assay, inferred by curator [GTRD, TRED]; PMID 27924024, 17202159
- DYRK1A: chromatin immunoprecipitation assay, inferred by curator [GTRD, TFactS_via_DoRothea]; PMID 22761861, 27924024, 18366763
- JRK: chromatin immunoprecipitation assay, inferred by curator [GTRD, ReMap, TRED]; PMID 29126285, 27924024, 17202159
- WBP1L (WW domain binding protein 1 like): chromatin immunoprecipitation assay, inferred by curator [GTRD, ReMap, TRED]; PMID 29126285, 27924024, 17202159
- GPX2: chromatin immunoprecipitation assay, inferred by curator [GTRD, TRED]; PMID 27924024, 17202159
- SLC35F3: chromatin immunoprecipitation assay, inferred by curator [GTRD, ORegAnno, PAZAR, ReMap, TRED]; PMID 29126285, 26578589, 18971253, 27924024, 17202159
- PAK5: chromatin immunoprecipitation assay, inferred by curator [GTRD, TRED]; PMID 27924024, 17202159
